Organism: Macaca mulatta
Source: Gene Ontology annotations
Aspect: biological process
Evidence codes: IEA electronic annotation

Genes annotated directly (2):
- TMEM79 (transmembrane protein 79): involved in, IEA
- KRT2 (keratin 2): involved in, IEA

Further genes annotated to more specific terms (21):
BMP4 COPS3 CYP27B1 DSG1 DSP ETV4 FOXC1 KDF1 MACROH2A1 MACROH2A2 MED1 NCOA3 NUMA1 PKP1 PRKCH SFN SFRP4 SULT2B1 TRIM16 VDR ZBED2

GO term: positive regulation of epidermis development
Any process that activates or increases the frequency, rate or extent of epidermis development.
Identifier: GO:0045684
Synonyms: positive regulation of epidermal development; up regulation of epidermis development; up-regulation of epidermis development; upregulation of epidermis development
Parent terms: is a regulation of epidermis development; is a positive regulation of developmental process
Regulates: positively regulates epidermis development
Child terms with annotated genes: positive regulation of epidermal cell differentiation (21)
